GO0052724 inositol hexakisphosphate 3 kinase activity
Homo sapiens, miEAA, miRWalk GO mature

microRNAs (12):
hsa-let-7b-5p, hsa-let-7c-5p, hsa-miR-1-3p, hsa-miR-125a-3p, hsa-miR-125a-5p, hsa-miR-125b-5p, hsa-miR-18a-3p, hsa-miR-330-5p, hsa-miR-744-5p, hsa-miR-877-3p, hsa-miR-93-5p, hsa-miR-98-5p
